# Vascular endothelial cells in Cerebellum

Organism: Homo sapiens
Source: Enrichr library Descartes Cell Types and Tissue 2021
Set type: marker genes of a cell type
Resource: https://descartes.brotmanbaty.org/bbi/human-gene-expression-during-development/

Genes (597):
UPB1, CDA, FAM124B, SYDE1, S1PR3, MYL12A, CRIP2, CD300LG, RHOD, VSIG2, RHOB, FGR, LINC00607, C1QTNF1, PAMR1, DENND2C, TINAGL1, JPH2, SMIM10, EHD2, RLN2, SNOU13, HTRA3, OSMR, MYZAP,
GBP3, NOSTRIN, EMX2OS, FKBP1A, SLCO2A1, GIPC3, BCAM, CLEC1A, XRCC6P5, MFSD2A, FMO1, SIGIRR, HIC1, IL32, APCDD1, PRELP, TRPC6, CLIC5, ANXA1, NHERF2, PPIC, CNN2, NOTCH3, SLC14A1, IFIT3,
SNAI2, DUSP6, VWA2, BGN, SERTAD1, TBX3, HLX, OAS2, PLOD1, CD109, GBP4, MYLK2, TMEM125, HEMGN, HBG1, GPR4, FOXC1, SLC19A4P, CALD1, PALMD, TBX18, C1orf115, PROSER2, TIPE1, CCN1,
COL6A2, ARHGAP18, C3orf36, FKBP9, CCDC141, ARLN, SLC38A2, KLF2, HBB, EPN3, OLFML2A, APOL2, MT1X, RPS14P4, EIF5AL1, VANGL1, TM4SF1, CD34, NRARP, MIR145, SOX7, KDR, ISM1, COBLL1, SLCO1B1,
RBPMS, CYSLTR2, GLRX5, CAV1, ABCG2, GBP1, NKX6-1, OR51E1, FAM110D, NOS3, NPAS2, SULT1E1, IFITM1, FKBP9P1, NIBAN2, FABP4, SLC12A7, SMAGP, MEDAG, APLN, PTH1R, ZNF366, TMEM92, MFSD6L, TM4SF18,
PTP4A3, CLEC3B, TCIM, GBP6, EFEMP2, HOPX, GJA5, CNOT12, SLC26A2, CDH5, CAMTA1-IT1, IQGAP2, CARD10, ARHGAP29, DSP, MOB2, SOX18, AHNAK, ACVRL1, DPEP1, CETP, SLC6A13, APLNR, ID1, CGNL1,
UNC5B, VWA1, TIMP1, SLC5A6, PPP1R14A, SLC7A5, USHBP1, SLC38A3, TWIST1, CDC42EP1, IFITM2, GPRC5C, TDRG1, NAMPTP1, EXOC3L1, HRCT1, BHLHE40, FENDRR, ICAM2, SEMA3G, SAMM50, HTR1F, RASD2, PTMAP5, OCEL1,
TMEM37, RP1, DBH, EPHA2, SLC7A5P2, MCAM, SERPINE1, ALS2CL, ACE, PROCR, COXFA4L2, CTSK, FHL3, MATN3, MYO1C, GNG11, KLK1, DCBLD1, RUNX3, FOSL2, RRAS, LHX6, SLC7A1, CAVIN3, CSAG1,
TUBB1, FLT4, FLT1, IFIT1, CRIP1, DEPP1, ACTN4, MT1E, SYNE3, THSD1, TCF15, SRARP, ETS1, GIMAP7, TNFAIP1, FGD5, HELZ2, LEF1-AS1, PLS3, CLDN5, TBX2, CCDC102A, LYPD3, KL, FOXL2,
CALHM5, NOS2, MARVELD2, SLC46A3, PCDH18, CA2, COL3A1, C20orf202, RAB13, CFP, KIF17, EDN3, ADCY4, ERG, RNU6-1045P, ITGA11, BCL6B, ECM1, PHOSPHO1, FAM43A, APOL3, TMEM88, GCOM1, CLEC11A, GPER1,
VAMP3, REM1, ERAP2, TRGC1, KLF10, SULT1B1, COL18A1, HBG2, S100A10, HSPG2, CASTOR1, PRX, ECE1, STRA6, SLFN5, FOXD1, OR9Q1, IFI6, IGFBP4, MSX1, DLL4, ANO2, ALX4, TFRC, HBZ,
SLC39A8, COX7A1, NOTCH4, MYCT1, PLXDC1, XIRP2, PCDH12, TNN, ADM, GIMAP6, JAML, ARHGEF15, PDGFRB, NIP7, TNXB, LMOD3, CCM2L, KCNJ8, GIMAP1, VAMP5, KANK3, S100P, TRGC2, FOXQ1, DAAM2,
WWTR1-IT1, CDC42EP2, RAMP2, GPD1L, CCDC85B, ROBO4, SHC1, SH3TC2, ZNF503-AS2, FOXL1, PHLDB2, PLEKHF1, RGS3, MAP4K2, SHANK3, MAP3K6, ALDH3A1, IFITM3, RASL12, SLC6A12, SLC22A10, LMCD1, HIGD1B, JCAD, MYCBPAP,
HEG1, FSTL1, STARD8, EMCN, GATA2, PRND, SMTN, PTGIR, ZNF792, MIXL1, QPCT, HSPD1P16, MYO1B, SLC9A1, EDN1, SLC26A6, DIPK2B, IL1R1, ARAP3, PRRG2, SLC7A11, COL4A2, CD93, ENG, GPR146,
ABCB1, GADD45A, KANK4, MIR3680-2, SHROOM1, ADGRF5, C2CD4B, MUSTN1, AGRN, TCF7, PEAR1, SLC52A3, SPAAR, LINC00636, F2RL3, HES1, PRKCH, ERICH4, NID1, ST6GALNAC1, C16orf89, CAPNS1, STOML3, PALM2AKAP2, S100A16,
ERVH48-1, POLR2L, TBXA2R, CXXC1P1, CDH6, DLC1, XPNPEP2, CD27, ISG15, FN1, ADORA2A, DPPA4, DEGS2, MYO10, SERPINH1, CD248, PTPRB, ATP10A, F2RL1, FOXC2, SLCO1A2, ADGRA2, ST6GALNAC4, ADA, CD320,
ATP8B1, MIR4435-2HG, CIMAP1D, PELO, LXN, ID3, LAMC1, PDLIM1, TIE1, TENT5C, IAPP, HEYL, NACA2, TAGLN, CRYBB2, ZNF503, TDRD1, SP6, MMRN2, P2RY14, ESAM, MOCS1, SH2D3C, SYNM, KCNJ2,
SLC16A12, LINC00702, ANGPTL4, OAF, FZD4, PGF, C1orf54, TBX1, CRIPTO, LEF1, MYL12B, TCEAL8, LMO2, EDNRA, MMP25, MYL9, RAB11FIP5, RHOC, SPINK8, MIR126, CCN2, HSPD1P6, SLC16A1, CCDC3, UACA,
CAV2, RN7SL69P, WWTR1-AS1, SPARC, ZAP70, TTN, KIF26A, G6PC2, HYAL2, S1PR5, VIP, SELE, OCLN, MMP28, CD19, IGFBP7, TEAD4, CAVIN1, MECOM, IFI27, PDGFB, NODAL, ACTA2, CARMN, LINC00678,
STC2, ITM2A, RFLNB, LTF, HBA1, LAYN, CDC42EP5, IGF2, LAMC3, TNFRSF4, COL4A1, ABHD17A, HSPA12B, LAMB2, CRYBB3, IQGAP1, NKD2, TGFB1I1, LINC00312, BSG, SLC3A2, MIR3667HG, PTGDR2, ITIH5, ASB9,
F2RL2, EFNA1, TEK, BTNL8, LATS2, ADORA2A-AS1, ANGPT2, CDKN2B, TSC22D3, RASIP1, ZBTB42, EMX2, TMEM204, ADGRL4, PLAC9, MELTF, ENPEP, SLC38A5, TAMALIN, SOX17, SLC38A11, FOXF2, KLF13, PIM3, CAVIN2,
TMEM45B, FOXS1, RGS5, SLC1A4, TAGLN2, BTNL9, CLEC2B, EPAS1, CKMT2, ANPEP, LINC00840, AIRE, LRRC55, ITGA1, ERVMER34-1, SHE, ANXA2R, EGFL7, GJA4, GGT5, UCP1, CFH, FOXF1, KCNE4, RGCC,
LINC00877, ABCA9-AS1, CSRP1, PINK1, KLF4, ECSCR, SLFN12L, PRSS12, LRRC32, CD82, SLC39A10, GRAP, ITPR3, VWF, ABCC9, INF2, CASP12, KIAA0040, DACT2, GPIHBP1, LSR, EVA1B, AFAP1L1, TAX1BP3, TGM2,
RPLP0P2, HBA2, PCOLCE, P2RX5-TAX1BP3, AVPR1A, C8orf58, CD79B, SLC2A1, PRR29, Y RNA, SRPX2, NPIPB4, DOK4, L1TD1, OLFML1, PODXL, THBD, LDLRAD2, FLVCR2, FILIP1, WFS1, WWTR1
